Organism: Rattus norvegicus
Source: Gene Ontology annotations
Aspect: biological process
Evidence codes: ISO sequence orthology

Genes annotated directly (3):
- Adarb1 (adenosine deaminase, RNA-specific, B1): acts upstream of or within, ISO
- Plxna4 (plexin A4): acts upstream of or within, ISO
- Six1 (SIX homeobox 1): acts upstream of or within, ISO

Further genes annotated to more specific terms (9):
Nrp2, Plxna3, Hoxb2, Hoxb1, Hoxa1, Egr2, Nrp1, Sema3f, Sema3a

GO term: facial nerve morphogenesis
The process in which the anatomical structure of the facial nerve is generated and organized. This sensory and motor nerve supplies the muscles of facial expression and the expression and taste at the anterior two-thirds of the tongue. The principal branches are the superficial ophthalmic, buccal, palatine and hyomandibular. The main trunk synapses within pterygopalatine ganglion in the parotid gland and this ganglion then gives of nerve branches which supply the lacrimal gland and the mucous secreting glands of the nasal and oral cavities.
Identifier: GO:0021610
Parent terms: is a cranial nerve morphogenesis; part of facial nerve development
Child terms with annotated genes: facial nerve structural organization (10)
